# beta-alanine catabolic process

Organism: Rattus norvegicus
Source: Gene Ontology annotations
Aspect: biological process
Evidence codes: IDA direct assay

The chemical reactions and pathways resulting in the breakdown of beta-alanine.

Genes annotated directly (1):
- Aldh6a1 (aldehyde dehydrogenase 6 family, member A1): involved in, IDA PMID:2768248

Identifier: GO:0019484
Synonyms: beta-alanine breakdown; beta-alanine catabolism; beta-alanine degradation
Parent terms: is a amino acid catabolic process; is a non-proteinogenic amino acid catabolic process
